# GO0042267 natural killer cell mediated cytotoxicity

Organism: Homo sapiens
Source: miEAA, miRWalk GO mature

microRNAs (51):
hsa-let-7b-5p, hsa-let-7e-5p, hsa-miR-100-5p, hsa-miR-106b-5p, hsa-miR-107, hsa-miR-1180-3p, hsa-miR-1225-3p, hsa-miR-1226-3p, hsa-miR-125b-5p, hsa-miR-128-3p, hsa-miR-16-5p, hsa-miR-17-3p, hsa-miR-17-5p, hsa-miR-185-5p, hsa-miR-186-5p, hsa-miR-18a-3p, hsa-miR-193a-3p, hsa-miR-193b-3p, hsa-miR-196a-5p, hsa-miR-196b-5p, hsa-miR-20a-5p, hsa-miR-23b-3p, hsa-miR-25-3p, hsa-miR-26a-5p, hsa-miR-301a-3p,
hsa-miR-30a-5p, hsa-miR-320a-3p, hsa-miR-320b, hsa-miR-320c, hsa-miR-324-3p, hsa-miR-324-5p, hsa-miR-330-3p, hsa-miR-331-3p, hsa-miR-335-5p, hsa-miR-33a-5p, hsa-miR-361-5p, hsa-miR-365a-3p, hsa-miR-375-3p, hsa-miR-423-5p, hsa-miR-484, hsa-miR-505-3p, hsa-miR-615-3p, hsa-miR-652-3p, hsa-miR-7-5p, hsa-miR-708-5p, hsa-miR-877-5p, hsa-miR-92a-1-5p, hsa-miR-92a-3p, hsa-miR-92b-3p, hsa-miR-93-5p,
hsa-miR-935
